OSIMERTINIB
Homo sapiens, DGIdb

Targets (14):
- EGFR (epidermal growth factor receptor): inhibitor; CGI, CIViC, COSMIC, ChEMBL, FDA, GuideToPharmacology, OncoKB, PharmGKB, TTD
- ERBB2 (erb-b2 receptor tyrosine kinase 2): CGI, CIViC
- ABCG2 (ATP binding cassette subfamily G member 2 (JR blood group)): PharmGKB
- NRAS (NRAS proto-oncogene, GTPase): JAX-CKB
- TP53 (tumor protein p53): JAX-CKB
- CTNNB1 (catenin beta 1): JAX-CKB
- ROS1 (ROS proto-oncogene 1, receptor tyrosine kinase): JAX-CKB
- STAT3 (signal transducer and activator of transcription 3): PharmGKB
- KEAP1 (kelch like ECH associated protein 1): JAX-CKB
- MET (MET proto-oncogene, receptor tyrosine kinase): CGI, OncoKB
- PIK3CA (phosphatidylinositol-4,5-bisphosphate 3-kinase catalytic subunit alpha): JAX-CKB
- ALK (ALK receptor tyrosine kinase): JAX-CKB
- PTEN (phosphatase and tensin homolog): JAX-CKB
- BRAF (B-Raf proto-oncogene, serine/threonine kinase): CIViC, JAX-CKB
